Organism: Homo sapiens
Source: Harmonizome dataset GO Molecular Function Annotations 2023
Set type: molecular function
Association: gene-molecular function associations from curated gene annotations
Measurement: association by literature curation

Genes (16):
- MYD88 (MYD88 innate immune signal transduction adaptor)
- TMBIM1 (transmembrane BAX inhibitor motif containing 1)
- FADD (Fas associated via death domain)
- NTF4 (neurotrophin 4)
- CASP8AP2 (caspase 8 associated protein 2)
- FEM1B (fem-1 homolog B)
- NGF (nerve growth factor)
- NTF3 (neurotrophin 3)
- NOL3 (nucleolar protein 3)
- ETFA (electron transfer flavoprotein subunit alpha)
- BDNF (brain derived neurotrophic factor)
- RIPK1 (receptor interacting serine/threonine kinase 1)
- EDA (ectodysplasin A)
- BID (BH3 interacting domain death agonist)
- DAB2IP (DAB2 interacting protein)
- PIDD1 (p53-induced death domain protein 1)

Gene list: death receptor binding
Interacting selectively and non-covalently with any member of the death receptor (DR) family. The DR family falls within the tumor necrosis factor receptor superfamily and is characterized by a cytoplasmic region of ~80 residues termed the death domain (DD). (Gene Ontology, GO_0005123)
Link: http://amigo.geneontology.org/amigo/term/GO:0005123
